Curated gene-disease associations, DisGeNET
Organism: Homo sapiens

Glycogen storage disease due to acid maltase deficiency, infantile onset: GAA
Glycogen storage disease type II: GAA, TNNT2
Glycogen storage disease type Ia: G6PC
Glycogen storage disease type X: PGAM2
Glycoprotein IA Deficiency: ITGA2
Glycoprotein VI deficiency: GP6
Glycosuria, Renal: SLC5A2
Glycosylphosphatidylinositol deficiency: PIGM, PIGW, PIGY
Gm2-Gangliosidosis, Variant B1: HEXA
Goldberg-Shprintzen megacolon syndrome: KIFBP
Goldenhar Syndrome: MYT1
Goldmann-Favre syndrome (disorder): NR2E3
Gonadal Agenesis: FMR1
Gonadal Dysgenesis: NUP107, FMR1
Gonadal Dysgenesis, Mixed: SRY
Gonadal hypoplasia: MYRF
Gorlin Chaudhry Moss syndrome: SLC25A24
Gout, HPRT-Related: HPRT1, ALDH16A1
Gracile bone dysplasia: FAM111A
Graft Occlusion, Vascular: PLAU
Graham Little Piccardi Lassueur syndrome: HLA-DRA
Gram-Negative Bacterial Infections: RNASE3
Gram-Positive Bacterial Infections: RNASE3
Granular Dystrophy, Corneal: VSX1
Granulocytopenia with Immunoglobulin Abnormality: HYOU1
Granuloma, Foreign-Body: TLR9
Granuloma, Plasma Cell: ALK, RANBP2
Granuloma, Respiratory Tract: SOD2, TLR9
Granulomatous Disease, Chronic, Autosomal Recessive, Cytochrome B-Negative: CYBA
Granulomatous Disease, Chronic, Autosomal Recessive, Cytochrome B-Positive, Type I: NCF1
Granulomatous Disease, Chronic, Autosomal Recessive, Cytochrome B-Positive, Type II: NCF2
Granulomatous Disease, Chronic, X-Linked: CYBB, CYBA, G6PD
Gray Platelet Syndrome: NBEAL2, GFI1B
Greig cephalopolysyndactyly syndrome: GLI3
Greither Disease: GJB3
Groenouw corneal dystrophy type I (disorder): TGFBI
Groenouw's Dystrophies: VSX1
Gronblad-Strandberg Syndrome: ABCC6, XYLT1, XYLT2
Growth Deficiency and Mental Retardation with Facial Dysmorphism: KMT2A, SMC1A
Growth Retardation, Developmental Delay, Coarse Facies, And Early Death: FTO
